microRNA set: calcium ion-transporting ATPase complex (GO:0090534)
Species: Mus musculus
Database: miEAA, GO Annotations indirect mature

microRNAs (14):
- mmu-miR-15a-5p
- mmu-miR-181b-5p
- mmu-miR-664-3p
- mmu-miR-30e-5p
- mmu-miR-149-5p
- mmu-miR-181a-5p
- mmu-miR-24-3p
- mmu-miR-181c-5p
- mmu-miR-181d-5p
- mmu-miR-3074-2-3p
- mmu-miR-384-3p
- mmu-let-7b-5p
- mmu-miR-19b-3p
- mmu-miR-301b-3p
